Organism: Homo sapiens
Source: MSigDB 2026.2.Hs, GO biological process

Members (50):
- ABL1 (ABL proto-oncogene 1, non-receptor tyrosine kinase)
- ADAMTS12 (ADAM metallopeptidase with thrombospondin type 1 motif 12)
- AGT (angiotensinogen)
- AGTR2 (angiotensin II receptor type 2)
- BMP4 (bone morphogenetic protein 4)
- BTBD7 (BTB domain containing 7)
- CTNNB1 (catenin beta 1)
- CTNND1 (catenin delta 1)
- CXCL10 (C-X-C motif chemokine ligand 10)
- EGF (epidermal growth factor)
- FGF1 (fibroblast growth factor 1)
- FGF2 (fibroblast growth factor 2)
- FOXP1 (forkhead box P1)
- GATA3 (GATA binding protein 3)
- GDNF (glial cell derived neurotrophic factor)
- GJA1 (gap junction protein alpha 1)
- GREM1 (gremlin 1, DAN family BMP antagonist)
- HGF (hepatocyte growth factor)
- HOXB7 (homeobox B7)
- ITGAX (integrin subunit alpha X)
- LBX2 (ladybird homeobox 2)
- LCN2 (lipocalin 2)
- LGR4 (leucine rich repeat containing G protein-coupled receptor 4)
- LHX1 (LIM homeobox 1)
- LIF (LIF interleukin 6 family cytokine)
- MAGED1 (MAGE family member D1)
- MDK (midkine)
- MIR21 (microRNA 21)
- MMRN2 (multimerin 2)
- NOG (noggin)
- PAX2 (paired box 2)
- PAX8 (paired box 8)
- PDGFA (platelet derived growth factor subunit A)
- PIK3CD (phosphatidylinositol-4,5-bisphosphate 3-kinase catalytic subunit delta)
- RNF207 (ring finger protein 207)
- SIRT6 (sirtuin 6)
- SIX1 (SIX homeobox 1)
- SIX2 (SIX homeobox 2)
- SIX4 (SIX homeobox 4)
- SMO (smoothened, frizzled class receptor)
- SOX8 (SRY-box transcription factor 8)
- SOX9 (SRY-box transcription factor 9)
- STOX1 (storkhead box 1)
- SULF1 (sulfatase 1)
- TACSTD2 (tumor associated calcium signal transducer 2)
- TBX2 (T-box transcription factor 2)
- TGFB1 (transforming growth factor beta 1)
- TNF (tumor necrosis factor)
- VEGFA (vascular endothelial growth factor A)
- WNT5B (Wnt family member 5B)

Set: GOBP_REGULATION_OF_MORPHOGENESIS_OF_AN_EPITHELIUM
regulation of morphogenesis of an epithelium
Exact source: GO:1905330
